Gene set: MP_SMALL_OCCIPITAL_BONE
Species: Mus musculus
Database: MSigDB 2026.2.Mm, Mammalian Phenotype Ontology
Description: reduced size of the bone at the lower, posterior part of the skull
Exact source: MP:0004441

Members (7):
- Fgfr3 (fibroblast growth factor receptor 3)
- Mbtd1 (mbt domain containing 1)
- Mnt (max binding protein)
- Phc1 (polyhomeotic 1)
- Psen1 (presenilin 1)
- Rogdi (rogdi homolog)
- Slc10a7 (solute carrier family 10 (sodium/bile acid cotransporter family), member 7)
